Organism: Homo sapiens
Source: DisGeNET, all sources
Class: Sign or Symptom

Score 0.3 or more (1):
GLRA1

Score 0.1 to 0.3 (3):
- SLC6A5 (solute carrier family 6 member 5)
- GLRB (glycine receptor beta)
- CTSD (cathepsin D)

Score below 0.1, mostly text-mined (9):
- GGTA1P
- GARS1 (glycyl-tRNA synthetase 1)
- GPHN (gephyrin)
- ARHGEF9 (Cdc42 guanine nucleotide exchange factor 9)
- BRAF (B-Raf proto-oncogene, serine/threonine kinase)
- CTNNB1 (catenin beta 1)
- EPHA3 (EPH receptor A3)
- SCN8A (sodium voltage-gated channel alpha subunit 8)
- SLC7A10 (solute carrier family 7 member 10)

Disease: Hyperexplexia
UMLS: C0234166
